Organism: Homo sapiens
Source: Enrichr library Cancer Cell Line Encyclopedia
Set type: genes highly expressed in a cancer cell line relative to other lines
Resource: https://portals.broadinstitute.org/ccle/home

Genes (208):
ACP4, AKAP7, ALK, ALKAL2, ARMC2, ARMC3, ART1, B3GAT1-DT, BMP6, C14orf180, C6orf118, C9orf50, CACNG7, CALR3, CAPS, CAPS2, CAPZA2, CARMIL3, CASTOR1, CCL27, CD2AP, CEACAM19, CEP44, CERT1, CFAP100,
CFAP126, CFAP210, CFAP43, CFAP53, CFAP54, CHCT1, CIMAP3, CLDN19, CRYBB2, CTTNBP2, CYLC1, CYP2C9, CYS1, DCAF12L1, DCP2, DHRS7C, DLX5, DLX6, DNAH7, DNAI7, DNM1P46, DSPP, DYNLT2, EFHC2, EMX2,
EMX2OS, ENPP7, EPB41L4A, EPB41L4A-DT, ERBB4, FAM170A, FAM238C, FOXJ1, FUT5, GALNT9, GARIN4, GARIN5A, GASK1A, GCNT4, GJD2, GLP1R, GOT1L1, GPR37L1, GPR75, GUCA2B, HAO2, HEY2, HHIPL2, HMGCR, HNRNPL,
HOXD1, HOXD3, HOXD4, HOXD9, HSPB9, IFNE, IGLON5, IGSF11-AS1, IL3, IQCF4P, IQUB, ITIH5, KLHL10, KLK13, KPNA2, KRTAP10-11, LILRA4, LINC00290, LINC00314, LINC00410, LINC02693, LINC02907, LMO3, LOC100128139, LOC100129098,
LOC100130548, LOC100287576, LOC100288123, LOC100505659, LOC100505967, LOC100505983, LOC100506418, LOC100506553, LOC100506622, LOC100506642, LOC100506733, LOC100506874, LOC100506995, LOC100507024, LOC100507146, LOC100507263, LOC100507419, LOC100507630, LOC148145, LOC221122, LOC283875, LOC401022, LOC402160, LOC731789, LOC84989,
LPAR3, LRTM2, LYVE1, LZTS1, M1, M1AP, MAGI1-IT1, MIER1, MKRN7P, MORN3, MSH4, MYADML2, MYORG, NCOA2, NEURL1, NLRP8, NOS1, NXF5, ODAD1, OR5L2, OTUD1, PACSIN1, PATE1, PCDH11X, PCDH11Y,
PDHA2, PER3P1, PGM5-AS1, PHTF2, PLEKHG4B, PLG, PPM1B, PRB1, PRDM6, PREX2, PRLR, PRMT9, PZP, RAB11FIP4, RAB12, RASL11B, RNF180, RP11-165H20.1, RSPH4A, SALL1, SCGB2A1, SCIN, SCT, SEMA3G, SEMG2,
SFXN5, SGK2, SHANK1, SLC12A3, SLC25A29, SLC25A47, SLC8A1, SMG7-AS1, SNORD8, SOFU1, SOX17, SPAG8, TAC4, TAF13, TCF24, TEKT1, TEX35, TM6SF2, TMEM239, TMEM252, TPPP2, TRBV24-1, TSPEAR-AS1, TTC23L, UBE2D2,
WNT7A, WWTR1-AS1, XYLB, ZAN, ZNF180, ZNF440, ZNF778, ZNRF2

Gene set: HEC59 ENDOMETRIUM
